Phenotype: resistance to chemicals: decreased (doxorubicin) (part 1 of 3)
Species: Saccharomyces cerevisiae S288C
Database: Saccharomyces Genome Database phenotype annotations
Parent terms: is a resistance to chemicals: decreased

Genes whose perturbation gives this phenotype (687):
- IMP21: null, homozygous diploid, competitive growth PMID:16738548; null, homozygous diploid, systematic mutation set, no growth in the presence of 25 ug/ml doxorubicin PMID:19503795
- AAT1: null, classical genetics, aspartic acid (2.3mM), Aspartate provides less protection for aat1 mutants than parental cells PMID:26317891
- GIS3: null, heterozygous diploid, systematic mutation set PMID:14718172
- BEM1: null, systematic mutation set, slightly sensitive; 2-10 fold decreased survival relative to wildtype PMID:18056469; null, homozygous diploid, systematic mutation set, no growth in the presence of 50 ug/ml doxorubicin; partial growth inhibition in the presence of 25 u PMID:19503795
- YNL140C: null, homozygous diploid, systematic mutation set, no growth in the presence of 50 ug/ml doxorubicin; partial growth inhibition in the presence of 25 u PMID:19503795
- OCH1: null, homozygous diploid, systematic mutation set, no growth in the presence of 25 ug/ml doxorubicin PMID:19503795
- RIP1: null, heterozygous diploid, systematic mutation set PMID:14718172
- SNT1: null, homozygous diploid, systematic mutation set, slow growth in the presence of 50 ug/ml doxorubicin PMID:19503795
- RNR1: null, homozygous diploid, systematic mutation set, no growth in the presence of 50 ug/ml doxorubicin; partial growth inhibition in the presence of 25 u PMID:19503795
- FIT3: null, heterozygous diploid, systematic mutation set PMID:24360837
- TAF14: null, homozygous diploid, systematic mutation set, no growth in the presence of 25 ug/ml doxorubicin PMID:19503795
- MSF1: null, homozygous diploid, systematic mutation set, slow growth in the presence of 50 ug/ml doxorubicin PMID:19503795
- MIG1: null, homozygous diploid, competitive growth PMID:16738548; null, homozygous diploid, systematic mutation set, slow growth in the presence of 50 ug/ml doxorubicin PMID:19503795
- MSN5: null, heterozygous diploid, systematic mutation set PMID:14718172; null, homozygous diploid, competitive growth PMID:16738548; null, homozygous diploid, systematic mutation set, no growth in the presence of 25 ug/ml doxorubicin PMID:19503795; 1 more
- LIA1 (deoxyhypusine monooxygenase): null, homozygous diploid, systematic mutation set, slow growth in the presence of 50 ug/ml doxorubicin PMID:19503795
- BIG1: null, heterozygous diploid, systematic mutation set PMID:14718172
- VPS8: null, homozygous diploid, competitive growth PMID:16738548
- RNR4: null, homozygous diploid, systematic mutation set, no growth in the presence of 50 ug/ml doxorubicin; slight growth inhibition in the presence of 25 ug PMID:19503795
- ORM2: null, homozygous diploid, competitive growth PMID:16738548
- PLC1: null, homozygous diploid, systematic mutation set, no growth in the presence of 25 ug/ml doxorubicin PMID:19503795
- DEP1: null, homozygous diploid, systematic mutation set, slow growth in the presence of 50 ug/ml doxorubicin PMID:19503795
- AKL1: null, classical genetics PMID:17178891; null, homozygous diploid, systematic mutation set, no growth in the presence of 50 ug/ml doxorubicin; slight growth inhibition in the presence of 25 ug PMID:19503795; null, classical genetics PMID:26690737; 2 more
- TFB2: null, heterozygous diploid, systematic mutation set PMID:14718172
- APN1: null, heterozygous diploid, systematic mutation set PMID:14718172
- AFG3: null, systematic mutation set, sensitive; 10-100 fold decreased survival relative to wildtype PMID:18056469
- TOM1: null, homozygous diploid, systematic mutation set, slow growth in the presence of 50 ug/ml doxorubicin PMID:19503795
- MMS21: null, systematic mutation set PMID:17234788
- UBR2: null, heterozygous diploid, systematic mutation set PMID:14718172
- YNL198C: null, systematic mutation set, slightly sensitive; 2-10 fold decreased survival relative to wildtype PMID:18056469
- ATF1: null, homozygous diploid, systematic mutation set, slow growth in the presence of 50 ug/ml doxorubicin PMID:19503795
- RPA34: null, homozygous diploid, systematic mutation set, slow growth in the presence of 50 ug/ml doxorubicin PMID:19503795; null, homozygous diploid, systematic mutation set PMID:24360837
- YOR292C: null, heterozygous diploid, systematic mutation set PMID:14718172
- SPT10 (Spt10p): null, homozygous diploid, systematic mutation set, slow growth in the presence of 50 ug/ml doxorubicin PMID:19503795
- RKR1 (ubiquitin-protein ligase RKR1): null, homozygous diploid, systematic mutation set, slow growth in the presence of 50 ug/ml doxorubicin PMID:19503795
- MRX8: null, heterozygous diploid, systematic mutation set PMID:14718172
- YDR455C: null, homozygous diploid, competitive growth PMID:16738548; null, homozygous diploid, systematic mutation set, slow growth in the presence of 50 ug/ml doxorubicin PMID:19503795
- SLM4: null, homozygous diploid, systematic mutation set, no growth in the presence of 50 ug/ml doxorubicin; slight growth inhibition in the presence of 25 ug PMID:19503795
- FCF1: null, heterozygous diploid, systematic mutation set PMID:14718172
- PSY2: null, heterozygous diploid, systematic mutation set PMID:14718172
- REG1: null, homozygous diploid, systematic mutation set, no growth in the presence of 25 ug/ml doxorubicin PMID:19503795; null, homozygous diploid, systematic mutation set PMID:24360837
- VMA4: null, homozygous diploid, systematic mutation set, no growth in the presence of 25 ug/ml doxorubicin PMID:19503795
- YGR237C: null, homozygous diploid, competitive growth PMID:16738548
- SDH4: null, heterozygous diploid, systematic mutation set PMID:14718172
- UBA3: null, homozygous diploid, systematic mutation set PMID:24360837
- SLX9: null, heterozygous diploid, systematic mutation set PMID:14718172
- LSM1: null, homozygous diploid, competitive growth PMID:16738548; null, homozygous diploid, systematic mutation set, no growth in the presence of 50 ug/ml doxorubicin; partial growth inhibition in the presence of 25 u PMID:19503795
- BUD21: null, homozygous diploid, systematic mutation set, slow growth in the presence of 50 ug/ml doxorubicin PMID:19503795
- YPT7: null, heterozygous diploid, systematic mutation set PMID:14718172
- YOR1: null, classical genetics PMID:17950691
- TRP4: null, heterozygous diploid, systematic mutation set PMID:14718172
- LGE1: null, homozygous diploid, competitive growth PMID:16738548; null, homozygous diploid, systematic mutation set, no growth in the presence of 25 ug/ml doxorubicin PMID:19503795
- PDR1: null, homozygous diploid, competitive growth PMID:16738548; null, homozygous diploid, systematic mutation set, no growth in the presence of 50 ug/ml doxorubicin; partial growth inhibition in the presence of 25 u PMID:19503795
- ADA2: null, homozygous diploid, systematic mutation set, slow growth in the presence of 50 ug/ml doxorubicin PMID:19503795
- MIP1: null, homozygous diploid, systematic mutation set, no growth in the presence of 25 ug/ml doxorubicin PMID:19503795
- FYV4 (mitochondrial 37S ribosomal protein mS41 FYV4): null, homozygous diploid, systematic mutation set, slow growth in the presence of 50 ug/ml doxorubicin PMID:19503795
- MSS11: null, heterozygous diploid, systematic mutation set PMID:14718172
- MOT2: null, homozygous diploid, systematic mutation set, slow growth in the presence of 50 ug/ml doxorubicin PMID:19503795
- AKR1: null, heterozygous diploid, systematic mutation set PMID:14718172; null, homozygous diploid, systematic mutation set, no growth in the presence of 25 ug/ml doxorubicin PMID:19503795
- RAD55: null, systematic mutation set, sensitive; 10-100 fold decreased survival relative to wildtype PMID:18056469; null, homozygous diploid, systematic mutation set, no growth in the presence of 25 ug/ml doxorubicin PMID:19503795; null, homozygous diploid, Similar results seen for related anthracycline drugs daunorubicin, epidoxorubicin and epirubicin PMID:22615397; 2 more
- YMR265C: null, heterozygous diploid, systematic mutation set PMID:14718172
- GIC2: null, heterozygous diploid, systematic mutation set PMID:14718172
- NUP120: null, heterozygous diploid, systematic mutation set PMID:14718172
- ADE3: null, homozygous diploid, systematic mutation set, slow growth in the presence of 50 ug/ml doxorubicin PMID:19503795
- PIB1: null, heterozygous diploid, systematic mutation set PMID:14718172
- TRP1: null, homozygous diploid, competitive growth PMID:16738548; null, systematic mutation set, hypersensitive; 100-1000 fold decrease in survival relative to wildtype PMID:18056469
- LDB16: null, heterozygous diploid, systematic mutation set PMID:14718172
- ILV1 (threonine ammonia-lyase ILV1): null, homozygous diploid, competitive growth PMID:16738548
- RPC31: null, heterozygous diploid, systematic mutation set PMID:14718172
- LSB1: null, heterozygous diploid, systematic mutation set PMID:14718172
- RAV1: null, homozygous diploid, competitive growth PMID:16738548; null, homozygous diploid, systematic mutation set, slow growth in the presence of 50 ug/ml doxorubicin PMID:19503795
- HXK2: null, homozygous diploid, competitive growth PMID:16738548
- RPL13B: null, systematic mutation set, slightly sensitive; 2-10 fold decreased survival relative to wildtype PMID:18056469; null, homozygous diploid, systematic mutation set, no growth in the presence of 25 ug/ml doxorubicin PMID:19503795
- STP4: null, homozygous diploid, competitive growth PMID:16738548; null, homozygous diploid, systematic mutation set PMID:24360837
- IFM1: null, homozygous diploid, systematic mutation set, no growth in the presence of 25 ug/ml doxorubicin PMID:19503795
- CUB1: null, homozygous diploid, systematic mutation set, no growth in the presence of 25 ug/ml doxorubicin PMID:19503795
- KTI12: null, homozygous diploid, systematic mutation set, slow growth in the presence of 50 ug/ml doxorubicin PMID:19503795
- YDR269C: null, homozygous diploid, systematic mutation set, slow growth in the presence of 50 ug/ml doxorubicin PMID:19503795
- BLM10: null, homozygous diploid PMID:22908043
- LAT1: null, homozygous diploid, systematic mutation set, slow growth in the presence of 50 ug/ml doxorubicin PMID:19503795
- MTQ2: null, homozygous diploid, systematic mutation set, no growth in the presence of 25 ug/ml doxorubicin PMID:19503795
- MNL2: null, heterozygous diploid, systematic mutation set PMID:14718172
- RSC9: null, heterozygous diploid, systematic mutation set PMID:24360837
- RPL37A: null, systematic mutation set, sensitive; 10-100 fold decreased survival relative to wildtype PMID:18056469; null, homozygous diploid, systematic mutation set, slow growth in the presence of 50 ug/ml doxorubicin PMID:19503795
- RPL22A: null, homozygous diploid, systematic mutation set, slow growth in the presence of 50 ug/ml doxorubicin PMID:19503795
- TRI1: null, heterozygous diploid, systematic mutation set PMID:14718172
- LAG2: null, heterozygous diploid, systematic mutation set PMID:14718172
- BCK1: null, homozygous diploid, competitive growth PMID:16738548; null, homozygous diploid, systematic mutation set, no growth in the presence of 50 ug/ml doxorubicin; partial growth inhibition in the presence of 25 u PMID:19503795
- VPS28: null, systematic mutation set, slightly sensitive; 2-10 fold decreased survival relative to wildtype PMID:18056469
- FAB1: null, homozygous diploid, systematic mutation set, slow growth in the presence of 50 ug/ml doxorubicin PMID:19503795
- SAC6: null, homozygous diploid, systematic mutation set, slow growth in the presence of 50 ug/ml doxorubicin PMID:19503795
- DBF4 (protein serine/threonine kinase activating protein DBF4): null, heterozygous diploid, systematic mutation set PMID:14718172
- TPS1: null, homozygous diploid, systematic mutation set, no growth in the presence of 25 ug/ml doxorubicin PMID:19503795
- KIN3: null, classical genetics PMID:21577056
- FKH2: null, homozygous diploid, systematic mutation set, slow growth in the presence of 50 ug/ml doxorubicin PMID:19503795
- PTR2 (Ptr2p): null, homozygous diploid, competitive growth PMID:16738548
- LSM7: null, homozygous diploid, systematic mutation set, no growth in the presence of 50 ug/ml doxorubicin; partial growth inhibition in the presence of 25 u PMID:19503795
- NAT3: null, homozygous diploid, systematic mutation set, slow growth in the presence of 50 ug/ml doxorubicin PMID:19503795
- GIM5 (Gim5p): null, homozygous diploid, systematic mutation set, slow growth in the presence of 50 ug/ml doxorubicin PMID:19503795
- YPS7: null, heterozygous diploid, systematic mutation set PMID:14718172
- PIN4: null, homozygous diploid, competitive growth PMID:16738548; null, homozygous diploid, systematic mutation set, no growth in the presence of 25 ug/ml doxorubicin PMID:19503795
- FOL2: null, heterozygous diploid, systematic mutation set PMID:14718172
- FYV7: null, heterozygous diploid, systematic mutation set PMID:14718172
- SIP1: null, heterozygous diploid, systematic mutation set PMID:14718172
- PHO23: null, homozygous diploid, systematic mutation set, slow growth in the presence of 50 ug/ml doxorubicin PMID:19503795
- SSL2: null, heterozygous diploid, systematic mutation set PMID:24360837
- PTC1: null, homozygous diploid, competitive growth PMID:16738548; null, systematic mutation set, slightly sensitive; 2-10 fold decreased survival relative to wildtype PMID:18056469; null, homozygous diploid, systematic mutation set, no growth in the presence of 50 ug/ml doxorubicin; partial growth inhibition in the presence of 25 u PMID:19503795
- YOR199W: null, systematic mutation set, sensitive; 10-100 fold decreased survival relative to wildtype PMID:18056469
- PCS60: null, heterozygous diploid, systematic mutation set PMID:14718172
- PMT2: null, heterozygous diploid, systematic mutation set PMID:24360837
- SIN3: null, homozygous diploid, systematic mutation set, no growth in the presence of 25 ug/ml doxorubicin PMID:19503795
- NUP60: null, homozygous diploid, systematic mutation set, slow growth in the presence of 50 ug/ml doxorubicin PMID:19503795
- END3: null, homozygous diploid, systematic mutation set, slow growth in the presence of 50 ug/ml doxorubicin PMID:19503795
- SHP1: null, homozygous diploid, systematic mutation set, no growth in the presence of 25 ug/ml doxorubicin PMID:19503795
- LRE1: null, heterozygous diploid, systematic mutation set PMID:14718172
- KHA1: null, homozygous diploid, competitive growth PMID:16738548; null, homozygous diploid, systematic mutation set, no growth in the presence of 50 ug/ml doxorubicin; partial growth inhibition in the presence of 25 u PMID:19503795
- RPL35B (60S ribosomal protein uL29 RPL35B): null, homozygous diploid, systematic mutation set, slow growth in the presence of 50 ug/ml doxorubicin PMID:19503795
- UPS1: null, heterozygous diploid, systematic mutation set PMID:14718172
- MRPL40: null, homozygous diploid, systematic mutation set, slow growth in the presence of 50 ug/ml doxorubicin PMID:19503795
- THP1: null, homozygous diploid, competitive growth PMID:16738548; null, homozygous diploid, systematic mutation set, no growth in the presence of 25 ug/ml doxorubicin PMID:19503795
- HST2: null, heterozygous diploid, systematic mutation set PMID:14718172
- NEW1: null, systematic mutation set, hypersensitive; 100-1000 fold decrease in survival relative to wildtype PMID:18056469; null, homozygous diploid, systematic mutation set, no growth in the presence of 25 ug/ml doxorubicin PMID:19503795; reduction of function, systematic mutation set PMID:34663920
- BMH1: null, homozygous diploid, systematic mutation set, slow growth in the presence of 50 ug/ml doxorubicin PMID:19503795
- SUM1: null, heterozygous diploid, systematic mutation set PMID:14718172
- CDC37: null, heterozygous diploid, systematic mutation set PMID:14718172
- BUD28: null, homozygous diploid, systematic mutation set, slow growth in the presence of 50 ug/ml doxorubicin PMID:19503795
- PUS7: null, homozygous diploid, systematic mutation set, no growth in the presence of 25 ug/ml doxorubicin PMID:19503795
- YGR122W: null, heterozygous diploid, systematic mutation set PMID:14718172
- TDH3: null, homozygous diploid, systematic mutation set, slow growth in the presence of 50 ug/ml doxorubicin PMID:19503795; reduction of function, systematic mutation set PMID:34663920
- EAF5: null, heterozygous diploid, systematic mutation set PMID:14718172
- ESC2: null, homozygous diploid, systematic mutation set, slow growth in the presence of 50 ug/ml doxorubicin PMID:19503795
- PEP3: null, homozygous diploid, systematic mutation set, no growth in the presence of 50 ug/ml doxorubicin; partial growth inhibition in the presence of 25 u PMID:19503795
- YPL182C: null, homozygous diploid, systematic mutation set, no growth in the presence of 25 ug/ml doxorubicin PMID:19503795
- RPS23B: null, homozygous diploid, systematic mutation set, slow growth in the presence of 50 ug/ml doxorubicin PMID:19503795
- ASE1: null, heterozygous diploid, systematic mutation set PMID:14718172
- CSF1: null, homozygous diploid, competitive growth PMID:16738548
- MUP1: null, heterozygous diploid, systematic mutation set PMID:14718172
- MTD1: null, heterozygous diploid, systematic mutation set PMID:14718172
- THR1: null, homozygous diploid, competitive growth PMID:16738548; null, systematic mutation set, sensitive; 10-100 fold decreased survival relative to wildtype PMID:18056469; null, homozygous diploid, systematic mutation set, slow growth in the presence of 50 ug/ml doxorubicin PMID:19503795
- SSZ1: null, systematic mutation set, sensitive; 10-100 fold decreased survival relative to wildtype PMID:18056469; null, homozygous diploid, systematic mutation set, no growth in the presence of 50 ug/ml doxorubicin; partial growth inhibition in the presence of 25 u PMID:19503795
- ADE12: null, homozygous diploid, systematic mutation set, no growth in the presence of 50 ug/ml doxorubicin; partial growth inhibition in the presence of 25 u PMID:19503795
- SIT4: null, homozygous diploid, systematic mutation set, slow growth in the presence of 50 ug/ml doxorubicin PMID:19503795; reduction of function, systematic mutation set PMID:34663920
- SFP1: null, homozygous diploid, systematic mutation set, slow growth in the presence of 50 ug/ml doxorubicin PMID:19503795; null, heterozygous diploid, systematic mutation set PMID:24360837
- HSP60: null, heterozygous diploid, systematic mutation set PMID:14718172
- SMC5: null, heterozygous diploid, systematic mutation set PMID:14718172
- STO1: null, homozygous diploid, systematic mutation set, slow growth in the presence of 50 ug/ml doxorubicin PMID:19503795
- PUS1: null, homozygous diploid, systematic mutation set, no growth in the presence of 25 ug/ml doxorubicin PMID:19503795
- PFK26: null, homozygous diploid, systematic mutation set, no growth in the presence of 50 ug/ml doxorubicin; slight growth inhibition in the presence of 25 ug PMID:19503795
- RPB9: null, homozygous diploid, systematic mutation set, no growth in the presence of 25 ug/ml doxorubicin PMID:19503795
- ASC1: null, systematic mutation set, hypersensitive; 100-1000 fold decrease in survival relative to wildtype PMID:18056469; null, homozygous diploid, systematic mutation set, no growth in the presence of 50 ug/ml doxorubicin; partial growth inhibition in the presence of 25 u PMID:19503795
- IWR1 (Iwr1p): null, homozygous diploid, systematic mutation set, slow growth in the presence of 50 ug/ml doxorubicin PMID:19503795
- GCR2: null, homozygous diploid, systematic mutation set, no growth in the presence of 50 ug/ml doxorubicin; partial growth inhibition in the presence of 25 u PMID:19503795; null, homozygous diploid, systematic mutation set PMID:24360837
- YPL261C: null, homozygous diploid, systematic mutation set, no growth in the presence of 25 ug/ml doxorubicin PMID:19503795
- MSE1: null, homozygous diploid, systematic mutation set, no growth in the presence of 25 ug/ml doxorubicin PMID:19503795
- MSS4: null, heterozygous diploid, systematic mutation set PMID:14718172
- MMS22 (Mms22p): null, homozygous diploid, systematic mutation set, no growth in the presence of 50 ug/ml doxorubicin; partial growth inhibition in the presence of 25 u PMID:19503795
- VMA16: null, homozygous diploid, systematic mutation set, slow growth in the presence of 50 ug/ml doxorubicin PMID:19503795
- YGR137W: null, heterozygous diploid, systematic mutation set PMID:14718172
- PMT7: null, heterozygous diploid, systematic mutation set PMID:14718172
- MOH1: null, heterozygous diploid, systematic mutation set PMID:14718172
- ILM1: null, systematic mutation set, slightly sensitive; 2-10 fold decreased survival relative to wildtype PMID:18056469
- BUD16: null, homozygous diploid, systematic mutation set, no growth in the presence of 25 ug/ml doxorubicin PMID:19503795
- YPL068C: null, homozygous diploid, systematic mutation set PMID:24360837
- RDS2: null, homozygous diploid, systematic mutation set, no growth in the presence of 50 ug/ml doxorubicin; partial growth inhibition in the presence of 25 u PMID:19503795
- DNA2: null, heterozygous diploid, systematic mutation set PMID:14718172
- GRR1: null, homozygous diploid, systematic mutation set, no growth in the presence of 50 ug/ml doxorubicin; partial growth inhibition in the presence of 25 u PMID:19503795
- CTR1: null, homozygous diploid, competitive growth PMID:16738548
- YPR147C: null, heterozygous diploid, systematic mutation set PMID:14718172
- NPR1: null, homozygous diploid, competitive growth PMID:16738548
- DON1: null, heterozygous diploid, systematic mutation set PMID:14718172
- SLA1: null, homozygous diploid, systematic mutation set, slow growth in the presence of 50 ug/ml doxorubicin PMID:19503795
- IPI3: null, heterozygous diploid, systematic mutation set PMID:14718172
- ATP14: null, heterozygous diploid, systematic mutation set PMID:24360837
- RPL31A: null, homozygous diploid, systematic mutation set, slow growth in the presence of 50 ug/ml doxorubicin PMID:19503795; null, heterozygous diploid, systematic mutation set PMID:24360837
- SNF2: null, systematic mutation set, hypersensitive; 100-1000 fold decrease in survival relative to wildtype PMID:18056469; null, homozygous diploid, systematic mutation set, no growth in the presence of 25 ug/ml doxorubicin PMID:19503795
- CHD1 (chromatin-remodeling ATPase CHD1): reduction of function, systematic mutation set PMID:34663920
- SCS7: null, homozygous diploid, competitive growth PMID:16738548; null, homozygous diploid, systematic mutation set, slow growth in the presence of 50 ug/ml doxorubicin PMID:19503795
- RAD59 (Rad59p): null, homozygous diploid, competitive growth PMID:16738548; null, homozygous diploid, systematic mutation set, no growth in the presence of 50 ug/ml doxorubicin; partial growth inhibition in the presence of 25 u PMID:19503795; null, homozygous diploid, systematic mutation set PMID:24360837
- SGF73: null, heterozygous diploid, systematic mutation set PMID:14718172
- MNN9: null, homozygous diploid, systematic mutation set, no growth in the presence of 25 ug/ml doxorubicin PMID:19503795
- SBE22: null, heterozygous diploid, systematic mutation set PMID:24360837
- YOR331C: null, homozygous diploid, systematic mutation set, no growth in the presence of 25 ug/ml doxorubicin PMID:19503795
- VID30: null, heterozygous diploid, systematic mutation set PMID:14718172
- PEX17: null, large-scale survey PMID:10407277
- YJL175W: null, homozygous diploid, systematic mutation set, no growth in the presence of 50 ug/ml doxorubicin; partial growth inhibition in the presence of 25 u PMID:19503795
- SOD1: null, systematic mutation set, sensitive; 10-100 fold decreased survival relative to wildtype PMID:18056469; null, homozygous diploid, systematic mutation set, no growth in the presence of 25 ug/ml doxorubicin PMID:19503795
- MMS4: null, homozygous diploid, competitive growth PMID:16738548; null, homozygous diploid, systematic mutation set, no growth in the presence of 50 ug/ml doxorubicin; partial growth inhibition in the presence of 25 u PMID:19503795; null, homozygous diploid, systematic mutation set PMID:24360837
- YBR099C: null, homozygous diploid, competitive growth PMID:16738548; null, homozygous diploid, systematic mutation set, slow growth in the presence of 50 ug/ml doxorubicin PMID:19503795
- MSD1: null, homozygous diploid, systematic mutation set, no growth in the presence of 25 ug/ml doxorubicin PMID:19503795
- CLB6: null, heterozygous diploid, systematic mutation set PMID:14718172
- YDR203W: null, homozygous diploid, competitive growth PMID:16738548
- FPS1: null, homozygous diploid, competitive growth PMID:16738548
- KRE28: null, homozygous diploid, systematic mutation set, slow growth in the presence of 50 ug/ml doxorubicin PMID:19503795
- YPL197C: null, heterozygous diploid, systematic mutation set PMID:14718172
- SRB4: null, heterozygous diploid, systematic mutation set PMID:24360837
- SRP101 (signal recognition particle receptor subunit alpha): null, heterozygous diploid, systematic mutation set PMID:14718172
- MCP1: null, heterozygous diploid, systematic mutation set PMID:14718172
- YPL216W: null, heterozygous diploid, systematic mutation set PMID:14718172
- CCC2: null, homozygous diploid, systematic mutation set, slow growth in the presence of 50 ug/ml doxorubicin PMID:19503795
- MBB1: null, heterozygous diploid, systematic mutation set PMID:14718172
- PIL1: reduction of function, systematic mutation set PMID:34663920
- YLL047W: null, heterozygous diploid, systematic mutation set PMID:14718172
- CYT1: null, heterozygous diploid, systematic mutation set PMID:14718172
- RGR1: null, heterozygous diploid, systematic mutation set PMID:14718172
- YMR253C: null, heterozygous diploid, systematic mutation set PMID:14718172
- NHX1: null, homozygous diploid, competitive growth PMID:16738548
- MSS1: null, heterozygous diploid, systematic mutation set PMID:14718172
- FPK1: activation, classical genetics, hyperactive allele enhances endocytosis resulting in increased sensitivity PMID:28069741
- MUS81: null, homozygous diploid, competitive growth PMID:16738548; null, homozygous diploid, systematic mutation set, slow growth in the presence of 50 ug/ml doxorubicin PMID:19503795
- BUD31: null, homozygous diploid, systematic mutation set, slow growth in the presence of 50 ug/ml doxorubicin PMID:19503795
- SPC19: null, heterozygous diploid, systematic mutation set PMID:14718172
- GAL11: null, homozygous diploid, systematic mutation set, no growth in the presence of 25 ug/ml doxorubicin PMID:19503795
- RPS10A: null, homozygous diploid, systematic mutation set, no growth in the presence of 25 ug/ml doxorubicin PMID:19503795
- CLG1: null, homozygous diploid, competitive growth PMID:16738548
- OAR1: null, heterozygous diploid, systematic mutation set PMID:14718172
- COX14: null, homozygous diploid, systematic mutation set, slow growth in the presence of 50 ug/ml doxorubicin PMID:19503795
- YFT2: null, heterozygous diploid, systematic mutation set PMID:14718172
- VPS17: null, homozygous diploid, competitive growth PMID:16738548
- HMO1: null, homozygous diploid, systematic mutation set, slow growth in the presence of 50 ug/ml doxorubicin PMID:19503795
- LOC1: null, homozygous diploid, systematic mutation set, slow growth in the presence of 50 ug/ml doxorubicin PMID:19503795
- ZUO1: null, systematic mutation set, hypersensitive; 100-1000 fold decrease in survival relative to wildtype PMID:18056469; null, homozygous diploid, systematic mutation set, slow growth in the presence of 50 ug/ml doxorubicin PMID:19503795
- YOL046C: null, homozygous diploid, systematic mutation set, no growth in the presence of 25 ug/ml doxorubicin PMID:19503795
- RSC8: null, heterozygous diploid, systematic mutation set PMID:24360837
- ISN1: null, heterozygous diploid, systematic mutation set PMID:14718172
- YBR206W: null, heterozygous diploid, systematic mutation set PMID:14718172
- VID22: null, homozygous diploid, systematic mutation set, slow growth in the presence of 50 ug/ml doxorubicin PMID:19503795
- MSM1: null, homozygous diploid, systematic mutation set, no growth in the presence of 50 ug/ml doxorubicin; partial growth inhibition in the presence of 25 u PMID:19503795
- MRPL6: null, systematic mutation set, hypersensitive; 100-1000 fold decrease in survival relative to wildtype PMID:18056469; null, classical genetics, increased sensitivity with growth arrest and decreased plating efficiency PMID:33978554
- GET1: null, homozygous diploid, systematic mutation set, no growth in the presence of 50 ug/ml doxorubicin; partial growth inhibition in the presence of 25 u PMID:19503795
- LYP1: null, heterozygous diploid, systematic mutation set PMID:14718172
- MSB1: null, heterozygous diploid, systematic mutation set PMID:14718172
- PAL1: null, heterozygous diploid, systematic mutation set PMID:14718172; null, heterozygous diploid, systematic mutation set PMID:24360837
- MRPL20: null, homozygous diploid, systematic mutation set, slow growth in the presence of 50 ug/ml doxorubicin PMID:19503795
- IRC20: null, heterozygous diploid, systematic mutation set PMID:14718172
- VMS1: null, homozygous diploid, systematic mutation set, no growth in the presence of 50 ug/ml doxorubicin; partial growth inhibition in the presence of 25 u PMID:19503795
- MMS2: null, heterozygous diploid, systematic mutation set PMID:14718172
- MET7: null, homozygous diploid, systematic mutation set, no growth in the presence of 25 ug/ml doxorubicin PMID:19503795
- SAP155: null, homozygous diploid, competitive growth PMID:16738548; null, homozygous diploid, systematic mutation set, slow growth in the presence of 50 ug/ml doxorubicin PMID:19503795
- NUP133: null, homozygous diploid, systematic mutation set, no growth in the presence of 50 ug/ml doxorubicin; partial growth inhibition in the presence of 25 u PMID:19503795
- RTT107: null, homozygous diploid, systematic mutation set PMID:24360837
- PET54: null, heterozygous diploid, systematic mutation set PMID:14718172
